Disease: Paganini-Miozzo syndrome
Species: Rattus norvegicus
Database: Rat Genome Database disease ontology annotations
Description: A syndromic X-linked intellectual disability characterized by global developmental delay, impaired intellectual development, high myopia, and mild dysmorphic facial features that has material basis in hemizygous mutation in the HS6ST2 gene on chromosome Xq26.2.
Identifier: DOID:0111843
Synonyms: HS6ST2-RELATED CONDITION; MENTAL RETARDATION, X-LINKED, SYNDROMIC, PAGANINI-MIOZZO TYPE; MRXSPM
Parent terms: is a syndromic X-linked intellectual disability; is a X-linked recessive disease; is a syndrome
Evidence codes: ISO sequence orthology

Genes annotated directly (1):
- Hs6st2 (heparan sulfate 6-O-sulfotransferase 2): ISO from OMIM; ISO from ClinVar PMID:25741868
